Organism: Mus musculus
Source: Mouse Genome Informatics, Mammalian Phenotype annotations of single-gene genotypes

Genes whose perturbation gives this phenotype (6):
- Fbn1 (fibrillin 1): Fbn1<Tsk>/Fbn1<+> PMID:1617705
- Gab3 (growth factor receptor bound protein 2-associated protein 3): Gab3<em1Khoe>/Gab3<em1Khoe> PMID:31375526; Gab3<m1Khoe>/Gab3<m1Khoe> PMID:31375526
- Ifng (interferon gamma): Ifng<tm1Ts>/Ifng<tm1Ts> PMID:10411532
- Ifngr1 (interferon gamma receptor 1): Ifngr1<tm1Agt>/Ifngr1<tm1Agt> PMID:10411532
- Il11ra1 (interleukin 11 receptor subunit alpha 1): Il11ra1<tm1Gos>/Il11ra1<tm1Gos> PMID:15499555
- Itgb7 (integrin beta 7): Itgb7<tm1Cgn>/Itgb7<tm1Cgn> PMID:9421796

Further genes annotated to more specific terms (10):
Hcst, Adm, Comt, Il15, Il2rg, Prl7d1, Cbs, Tyrobp, Lif, Calcrl

Phenotype: abnormal uterine NK cell morphology
any structural anomaly of a natural killer cell subset that is found in the decidual of the uterus, is CD56-high, Galectin-1-positive and CD16-negative, and is the most abundant immune cell type in the decidual during the first trimester of pregnancy
Identifier: MP:0008054
Synonyms: abnormal decidual natural killer cell morphology; abnormal decidual NK cell morphology; abnormal dNK cell morphology; abnormal GMG cell morphology; abnormal granulated metrial gland cell morphology; abnormal uNK cell morphology
Parent terms: is a abnormal NK cell morphology; is a abnormal placenta metrial gland morphology
Child terms with annotated genes: decreased uterine NK cell number (7); increased uterine NK cell number (7)
